Organism: Homo sapiens
Source: Harmonizome dataset HMDB Metabolites of Enzymes
Set type: metabolite
Association: protein-metabolite associations by manual literature curation
Measurement: association by literature curation

Genes (34):
- APOA4 (apolipoprotein A4)
- CD36 (CD36 molecule (CD36 blood group))
- PNPLA4 (patatin like domain 4, phospholipase and triacylglycerol lipase)
- P4HB (prolyl 4-hydroxylase subunit beta)
- DGAT2 (diacylglycerol O-acyltransferase 2)
- CEL (carboxyl ester lipase)
- LIPE (lipase E, hormone sensitive type)
- MTTP (microsomal triglyceride transfer protein)
- CES1 (carboxylesterase 1)
- PNPLA3 (patatin like domain 3, 1-acylglycerol-3-phosphate O-acyltransferase)
- CETP (cholesteryl ester transfer protein)
- SLC27A1 (solute carrier family 27 member 1)
- MOGAT2 (monoacylglycerol O-acyltransferase 2)
- LPL (lipoprotein lipase)
- APOB (apolipoprotein B)
- PLB1 (phospholipase B1)
- MGLL (monoglyceride lipase)
- APOA5 (apolipoprotein A5)
- MOGAT1 (monoacylglycerol O-acyltransferase 1)
- CPT1B (carnitine palmitoyltransferase 1B)
- LIPG (lipase G, endothelial type)
- PNLIP (pancreatic lipase)
- LIPF (lipase F, gastric type)
- DGAT1 (diacylglycerol O-acyltransferase 1)
- LIPC (lipase C, hepatic type)
- APOC3 (apolipoprotein C3)
- CPT1A (carnitine palmitoyltransferase 1A)
- PNLIPRP2 (pancreatic lipase related protein 2 (gene/pseudogene))
- MOGAT3 (monoacylglycerol O-acyltransferase 3)
- CPT2 (carnitine palmitoyltransferase 2)
- PNLIPRP1 (pancreatic lipase related protein 1)
- LIPA (lipase A, lysosomal acid type)
- APOA1 (apolipoprotein A1)
- APOE (apolipoprotein E)

Gene set: TG(20:3(5Z,8Z,11Z)/20:5(5Z,8Z,11Z,14Z,17Z)/22:2(13Z,16Z))
Link: http://www.hmdb.ca/metabolites/HMDB51345
